Organism: Rattus norvegicus
Source: miEAA, miRWalk GO mature

microRNAs (2):
- rno-miR-140-3p
- rno-miR-290

microRNA set: GO0006897 endocytosis
